Organism: Drosophila melanogaster
Source: Alliance of Genome Resources disease annotations
Evidence codes: IEA electronic annotation

Associated genes (1):
- RhoBTB (Rho-related BTB domain containing): implicated, CEC (P{UAS-RhoBTB}unspecified) PMID:29276004; CEC (P{UAS-RhoBTB}unspecified) PMID:39849855; CEC (P{TRiP.HMS00411}unspecified) PMID:29276004; 1 more | implicated via orthology, IEA based on RHOBTB2 (Hsa)

Disease: developmental and epileptic encephalopathy 64
A developmental and epileptic encephalopathy characterized by infantile onset of seizures, severe intellectual disabilities, impaired motor functions, movement disorders, and postnatal microcephaly that has material basis in heterozygous mutation in the RHOBTB2 gene on chromosome 8p21.
Identifier: DOID:0070375
Synonyms: DEE64; early infantile epileptic encephalopathy 64; EIEE64; RHOBTB2-RELATED CONDITION
Parent terms: is a early infantile epileptic encephalopathy; is a autosomal dominant disease; is a developmental and epileptic encephalopathy
